Organism: Homo sapiens
Source: Enrichr library PFOCR Pathways 2023
Set type: genes read from a pathway figure of a published paper
Resource: https://pfocr.wikipathways.org/

Genes (16):
- APC (APC regulator of Wnt signaling pathway)
- AXIN2 (axin 2)
- BCL9 (BCL9 transcription coactivator)
- CD44 (CD44 molecule (IN blood group))
- DKK1 (dickkopf Wnt signaling pathway inhibitor 1)
- HDAC1 (histone deacetylase 1)
- ILK (integrin linked kinase)
- MDM2 (MDM2 proto-oncogene)
- MMP7 (matrix metallopeptidase 7)
- NLK (nemo like kinase)
- PIN1 (peptidylprolyl cis/trans isomerase, NIMA-interacting 1)
- SFRP1 (secreted frizzled related protein 1)
- SRC (SRC proto-oncogene, non-receptor tyrosine kinase)
- TAB1 (TGF-beta activated kinase 1 (MAP3K7) binding protein 1)
- TCF4 (transcription factor 4)
- WIF1 (Wnt inhibitory factor 1)

Gene list: PMC3978512 F3
Study: PMC3978512
